Organism: Mus musculus
Source: miEAA, miRTarBase mature

microRNAs (8):
mmu-miR-148a-3p, mmu-miR-148b-3p, mmu-miR-152-3p, mmu-miR-1960, mmu-miR-3473d, mmu-miR-378a-3p, mmu-miR-509-5p, mmu-miR-674-5p

microRNA set: H2-T23
